Organism: Mus musculus
Source: Alliance of Genome Resources disease annotations
Evidence codes: IEA electronic annotation

Associated genes (1):
- Slc9a7 (solute carrier family 9 (sodium/hydrogen exchanger), member 7): implicated via orthology, IEA based on SLC9A7 (Hsa)

Disease: X-linked intellectual developmental disorder 108
A syndromic X-linked intellectual disability characterized by global developmental delay, delayed walking, and poor speech acquisition that has material basis in hemizygous mutation in the SLC9A7 gene on chromosome Xp11.3.
Identifier: DOID:0111844
Synonyms: MRX108; XLID108; X-linked mental retardation 108
Parent terms: is a syndromic X-linked intellectual disability; is a X-linked recessive disease
